microRNA set: HEXB
Species: Homo sapiens
Database: miEAA, miRTarBase mature

microRNAs (1):
hsa-miR-26b-5p
